# cell proliferation in forebrain (GO:0021846)

Organism: Homo sapiens
Source: miEAA, GO Annotations indirect mature

microRNAs (90):
- hsa-miR-101-3p
- hsa-miR-103a-3p
- hsa-miR-10a-3p
- hsa-miR-1275
- hsa-miR-1277-5p
- hsa-miR-128-1-5p
- hsa-miR-128-3p
- hsa-miR-1296-3p
- hsa-miR-132-3p
- hsa-miR-1321
- hsa-miR-144-3p
- hsa-miR-155-5p
- hsa-miR-15a-5p
- hsa-miR-16-5p
- hsa-miR-181a-5p
- hsa-miR-186-5p
- hsa-miR-192-5p
- hsa-miR-195-5p
- hsa-miR-1976
- hsa-miR-2116-5p
- hsa-miR-215-5p
- hsa-miR-22-5p
- hsa-miR-2276-5p
- hsa-miR-302c-5p
- hsa-miR-3133
- hsa-miR-329-3p
- hsa-miR-339-5p
- hsa-miR-362-3p
- hsa-miR-3679-3p
- hsa-miR-3925-3p
- hsa-miR-3941
- hsa-miR-4255
- hsa-miR-4271
- hsa-miR-4428
- hsa-miR-4433a-3p
- hsa-miR-4433b-3p
- hsa-miR-4446-5p
- hsa-miR-4447
- hsa-miR-4472
- hsa-miR-4481
- hsa-miR-4510
- hsa-miR-4523
- hsa-miR-4525
- hsa-miR-4533
- hsa-miR-4665-5p
- hsa-miR-4677-5p
- hsa-miR-4723-5p
- hsa-miR-4725-3p
- hsa-miR-4739
- hsa-miR-4745-5p
- hsa-miR-4747-5p
- hsa-miR-4756-5p
- hsa-miR-4779
- hsa-miR-491-5p
- hsa-miR-495-3p
- hsa-miR-497-5p
- hsa-miR-5010-5p
- hsa-miR-5093
- hsa-miR-5196-5p
- hsa-miR-552-5p
- hsa-miR-5584-3p
- hsa-miR-5688
- hsa-miR-5698
- hsa-miR-572
- hsa-miR-603
- hsa-miR-6127
- hsa-miR-6129
- hsa-miR-6130
- hsa-miR-6133
- hsa-miR-615-3p
- hsa-miR-625-5p
- hsa-miR-642a-5p
- hsa-miR-6513-3p
- hsa-miR-664a-3p
- hsa-miR-665
- hsa-miR-6748-3p
- hsa-miR-6758-5p
- hsa-miR-6780b-5p
- hsa-miR-6783-5p
- hsa-miR-6825-5p
- hsa-miR-6870-5p
- hsa-miR-6873-5p
- hsa-miR-6892-3p
- hsa-miR-7-1-3p
- hsa-miR-7-2-3p
- hsa-miR-7106-5p
- hsa-miR-7111-5p
- hsa-miR-765
- hsa-miR-766-3p
- hsa-miR-8485
